Neuronopathy
Homo sapiens, Harmonizome dataset ClinVar Gene-Phenotype Associations 2025

Set type: phenotype
Association: gene-phenotype associations by crowd-sourced curation
Measurement: genetic association by literature curation

Genes (24):
- FBXO38 (F-box protein 38)
- VRK1 (VRK serine/threonine kinase 1)
- HSPB1 (heat shock protein family B (small) member 1)
- REEP1 (receptor accessory protein 1)
- MORC2 (MORC family CW-type zinc finger 2)
- TRPV4 (transient receptor potential cation channel subfamily V member 4)
- SORD (sorbitol dehydrogenase)
- DNAJB2 (DnaJ heat shock protein family (Hsp40) member B2)
- PLEKHG5 (pleckstrin homology and RhoGEF domain containing G5)
- WARS1 (tryptophanyl-tRNA synthetase 1)
- BSCL2 (BSCL2 lipid droplet biogenesis associated, seipin)
- IGHMBP2 (immunoglobulin mu DNA binding protein 2)
- PNPO (pyridoxamine 5'-phosphate oxidase)
- HSPB3 (heat shock protein family B (small) member 3)
- VWA1 (von Willebrand factor A domain containing 1)
- SPTAN1 (spectrin alpha, non-erythrocytic 1)
- DCTN1 (dynactin subunit 1)
- SLC5A7 (solute carrier family 5 member 7)
- DYNC1H1 (dynein cytoplasmic 1 heavy chain 1)
- BICD2 (BICD cargo adaptor 2)
- LMNA (lamin A/C)
- GARS1 (glycyl-tRNA synthetase 1)
- FKRP (fukutin related protein)
- HSPB8 (heat shock protein family B (small) member 8)
